PMC4167409 F1
Homo sapiens, Enrichr library PFOCR Pathways 2023

Study: PMC4167409
Set type: genes read from a pathway figure of a published paper
Resource: https://pfocr.wikipathways.org/

Genes (11):
- AKR1C1 (aldo-keto reductase family 1 member C1)
- AKR1C18
- AKR1C2 (aldo-keto reductase family 1 member C2)
- AKR1C21
- AKR1C3 (aldo-keto reductase family 1 member C3)
- CYP17A1 (cytochrome P450 family 17 subfamily A member 1)
- HSD17B6 (hydroxysteroid 17-beta dehydrogenase 6)
- HSD3B1 (hydroxy-delta-5-steroid dehydrogenase, 3 beta- and steroid delta-isomerase 1)
- HSD3B2 (hydroxy-delta-5-steroid dehydrogenase, 3 beta- and steroid delta-isomerase 2)
- HSD3B3
- HSD3B6
